Set: TG(20:0/18:4(6Z,9Z,12Z,15Z)/20:3n6)
Species: Homo sapiens
Database: Harmonizome dataset HMDB Metabolites of Enzymes
Link: http://www.hmdb.ca/metabolites/HMDB46115
Set type: metabolite
Association: protein-metabolite associations by manual literature curation
Measurement: association by literature curation

Genes (34):
- P4HB (prolyl 4-hydroxylase subunit beta)
- APOA1 (apolipoprotein A1)
- APOB (apolipoprotein B)
- APOA5 (apolipoprotein A5)
- DGAT2 (diacylglycerol O-acyltransferase 2)
- LIPE (lipase E, hormone sensitive type)
- PLB1 (phospholipase B1)
- APOC3 (apolipoprotein C3)
- CPT2 (carnitine palmitoyltransferase 2)
- DGAT1 (diacylglycerol O-acyltransferase 1)
- MOGAT3 (monoacylglycerol O-acyltransferase 3)
- CD36 (CD36 molecule (CD36 blood group))
- CPT1B (carnitine palmitoyltransferase 1B)
- PNPLA4 (patatin like domain 4, phospholipase and triacylglycerol lipase)
- MGLL (monoglyceride lipase)
- CETP (cholesteryl ester transfer protein)
- PNLIP (pancreatic lipase)
- CPT1A (carnitine palmitoyltransferase 1A)
- MOGAT1 (monoacylglycerol O-acyltransferase 1)
- PNLIPRP1 (pancreatic lipase related protein 1)
- LPL (lipoprotein lipase)
- APOE (apolipoprotein E)
- MOGAT2 (monoacylglycerol O-acyltransferase 2)
- LIPC (lipase C, hepatic type)
- CEL (carboxyl ester lipase)
- PNPLA3 (patatin like domain 3, 1-acylglycerol-3-phosphate O-acyltransferase)
- CES1 (carboxylesterase 1)
- PNLIPRP2 (pancreatic lipase related protein 2 (gene/pseudogene))
- LIPA (lipase A, lysosomal acid type)
- LIPF (lipase F, gastric type)
- LIPG (lipase G, endothelial type)
- MTTP (microsomal triglyceride transfer protein)
- APOA4 (apolipoprotein A4)
- SLC27A1 (solute carrier family 27 member 1)
